GO term: mitochondrial phosphate ion transmembrane transport
Species: Canis lupus familiaris
Database: Gene Ontology annotations
Description: The process in which a phosphate ion is transported across a mitochondrial membrane, into or out of the mitochondrion.
Identifier: GO:1990547
Parent terms: is a phosphate ion transmembrane transport
Aspect: biological process
Evidence codes: IEA electronic annotation

Genes annotated directly (3):
- SLC25A3 (solute carrier family 25 member 3): involved in, IEA
- A0A8I3NF18: involved in, IEA
- A0A8I3MSY7: involved in, IEA
